# chr3 50227436 50273297

Organism: Homo sapiens
Source: miEAA, miRBase Cluster precursor

microRNAs (2):
hsa-mir-6872 hsa-mir-5787
